Organism: Gallus gallus
Source: Gene Ontology annotations
Aspect: molecular function
Evidence codes: EXP inferred from experiment; IEA electronic annotation

Genes annotated directly (1):
- MGAT4F: enables, EXP PMID:10903319; IEA

GO term: alpha-1,6-mannosylglycoprotein 4-beta-N-acetylglucosaminyltransferase activity
Catalysis of the reaction: N-acetyl-beta-D-glucosaminyl-1,6-beta-D-(N-acetyl-B-glucosaminyl-1,2)-beta-D-mannosyl-R + UDP-N-acetyl-D-glucosamine = N-acetyl-beta-D-glucosaminyl-1,6-beta-D-(N-acetyl-D-glucosaminyl-1,2-beta)-(N-acetyl-D-glucosaminyl-1,4-beta)-D-mannosyl-R + UDP.
Identifier: GO:0047253
Synonyms: alpha-1,6-mannosyl-glycoprotein 4-beta-N-acetylglucosaminyltransferase activity; mannosyl-glycoprotein beta-1,4-N-acetylglucosaminyl-transferase activity
Parent terms: is a acetylglucosaminyltransferase activity; is a catalytic activity, acting on a glycoprotein
